Organism: Danio rerio
Source: FishEnrichr library Phenotype GeneRIF Predicted zscore
Set type: genes predicted for the term from their co-expression with genes already linked to it

Genes (55):
ifng1r, tbx15, LOC101883726, plxnb2b, pth4, fgf1a, pax3b, lmx1bb, opn4xb, rdh1, atp6ap2, sim1a, pcdh15a, reep6, lmo4b, soat2, cnr1, hsp90aa1.2, cobl, notum2, ldb2a, cdx1b, hsp70.3, unc5b, cyp21a2,
zic1, hcrt, nrarpb, gdnfa, rxfp1, fgf23, zdhhc16a, mul2, abrab, aicda, nr5a1a, tbx16l, ghsra, avpr1ab, zic2a, cyp19a1a, kcnip3b, scube1, nes, tafazzin, emx3, olfm1a, draxina, cc2d2a, tnni1a,
paqr7b, fgf5, npas4a, cxcr2, npas4l

Set: pancreatic A cell
